Organism: Homo sapiens
Source: Enrichr library Virus-Host PPI P-HIPSTer 2020
Set type: human proteins that interact, or are predicted to interact, with a virus or viral protein
Resource: http://phipster.org/

Genes (29):
APP, BAG3, BRCA1, CALM1, CUL1, CUL3, EP300, ESR1, EZR, GRB2, HSPA4, ITGA4, MSN, NPM1, PIK3R1, PSMD1, PXN, SFN, SNX6, SRC, STAT1, STAT3, VARS1, YWHAB, YWHAE,
YWHAG, YWHAH, YWHAQ, YWHAZ

Set: Dengue virus 4 capsid protein C (gene: flavivirus polyprotein)
